Gene set: PMC2194763__F5
Species: Homo sapiens
Database: Harmonizome dataset PFOCR Pathway Figure Associations 2024
Description: Cell cycle pathway diagram obtained from GenMAPP (Gene Map Annotator and Pathway Profiler, Gladstone Institutes, University of San Francisco, San Francisco, CA [38] (Pathway Figure Optical Character Recognition, )
Study: PMC2194763
Link: https://pfocr.wikipathways.org/figures/PMC2194763__F5.html
Set type: pathway
Association: protein-pathway associations extracted from figures in published literature
Measurement: association by literature curation

Genes (62):
RBL1, BUB1B, CCNB3, E2F2, HDAC8, HDAC1, EP300, CCNE2, MAD2L1, CCNA2, GSK3B, CDC25B, E2F1, TGFB1, RB1, PRKDC, E2F3, CDC14A, PTTG1, CCNE1, BUB1, ESPL1, SKP2, CDC7, SMAD4,
ATM, TBC1D8, E2F6, MCM4, CCNH, UBE2F, CDKN1B, MCM3, HDAC4, TFDP1, CDH1, ABL1, MCM7, CHEK1, MPEG1, PCNA, CCNA1, CDC20, CHEK2, BUB3, MCM6, PKMYT1, CCNB2, CDC25C, TP53,
E2F4, SMAD3, CDC6, MAD2L2, YWHAG, CDK2, HDAC3, PLK1, ATR, MCM2, CCND2, CCNB1
